receptor-mediated endocytosis involved in cholesterol transport
Rattus norvegicus, Gene Ontology annotations

A receptor-mediated endocytosis process involved in intracellular cholesterol transport.

Identifier: GO:0090118
Parent terms: is a receptor-mediated endocytosis; is a intracellular transport; part of intracellular cholesterol transport
Aspect: biological process
Evidence codes: IBA biological aspect of ancestor; ISO sequence orthology

Genes annotated directly (3):
- Ldlr (low density lipoprotein receptor): involved in, IBA; ISO
- Lrp6 (LDL receptor related protein 6): acts upstream of or within, ISO
- Ldlrap1 (low density lipoprotein receptor adaptor protein 1): involved in, ISO
